Organism: Mus musculus
Source: Enrichr library Mouse Gene Atlas
Set type: genes expressed above or below average in a tissue or tissue sample
Resource: http://biogps.org/downloads/

Genes (306):
1500011B03Rik 2810049E08Rik 2810428J06Rik 2900052N01Rik 2900064F13Rik 2900097C17RIK 3110080E11Rik 4933407L21Rik 5330434G04Rik Grp 5730455P16Rik 5930422O12Rik 6430514K02Rik 9330109K16Rik 9330199C07Rik A230006K03Rik A230059L01Rik A330009N23Rik A530058O07Rik A830010M09Rik A830018L16Rik Acvr2a Adgra1 Adgrl3 Ajap1
Ak5 Anks1b Ap3m2 Hap1 Arhgef28 Armcx5 Astn1 Atl1 B230208B08Rik B230217O12Rik B3gat1 B4galnt4 BC066028 Bhlhe22 Brd3os Bri3bp Brinp2 Brinp3 Btrc C030009O12Rik C030014L02 C1ql3 C230034O21Rik C2cd4c C77370
Cacfd1 Cacna1b Cacna1e Caly Camk2d Cand1 Ccdc85a Cdc42 Cdh4 Cdh9 Cdk14 Cdk5r1 Cdkl4 Cep164 Chmp1b2 Ciapin1 Cmtr1 Cnih3 Cnrip1 Col19a1 Col25a1 Copg2os2 Cops6 Cort Cpne7
Csmd3 Cstpp1 D430019H16Rik D530015H24Rik D5Buc30e Dclk1 Dcun1d4 Dennd6a Dlgap1 Dlx1as Dnal1 Dok5 Dpm1 Dpp10 Drc4 Edil3 Eif2s3y Eipr1 Emc7 Enc1 Entrep2 Epb41l4b Epha5 Epm2aip1 Erc2
Fam217b Fam81a Fbll1 Fbxo41 Frmpd3 Fstl5 Fxyd6 Gabra2 Gabra3 Gabrb1 Gabrb2 Gabrg1 Gabrg2 Galnt16 Gap43 Glra2 Gm10699 Gm12371 Gm5113 Gng2 Gpc5 Gpm6a Gpr135 Gpr150 Gpr22
Gpr27 Gpr45 Gpr61 Gpr85 Gria3 Grid1 Grik2 Grin3a Grm5 Gspt2 Hes5 Hpcal4 Hrk Hsbp1 Htr2c Htr5a Ids Il1rapl1 Il1rapl2 Kcna6 Kcng1 Kcnj3 Kcnma1 Kcnq2 Kctd4
Krt2 Lancl1 Ldb2 Lgi1 Lhx6 Lin7b Lingo2 Lmo3 LOC100503060 LOC100504965 LOC552912 Lonrf2 Lrfn1 Lrfn2 Lrfn5 Lrp1b Lrrtm1 Lrrtm4 Lsamp Ly6h Lypd1 Lyrm9 Map2 Map9 Mapk1
Mapk8 Mark1 Med14 Miat Mllt11 Mon2 Napb Ncald Ncam2 Necab1 Negr1 Nkain2 Nkrf Nmnat2 Nol4 Nos1 Npy2r Nr2f1os Nr2f2 Nrg3 Nrxn1 Nsf Nsmf Nup133 Nwd2
Nxph1 Nxph2 Ogfod1 Opcml Pak3 Pcdh10 Pcdh11x Pcdh17 Pcdh8 Pced1a Pde1a Pdzd4 Pdzrn4 Pgm2l1 Pianp Pnck Pnma2 Pnma8a Pnoc Ppp2r5e Prelid3a Prkacb Prkar1b Prkce Prokr2
Ptprk Ptprt Rab33a Rab36 Rab3c Rasal1 Rasgef1a Reps2 Rfx3 Rfxap Rgs17 Rgs7 Rhbdd2 Rundc3a Samm50 Sarm1 Scrg1 Sema3a Serac1 Sertm1 Sgip1 Silc1 Slc17a7 Slc1a2 Slc35f1
Slc39a10 Slc45a4 Slc6a17 Slc6a7 Slitrk1 Slitrk3 Slitrk4 Smim10l2a Snhg14 Snrpn Sntg1 Sorcs3 Sprn Srsf12 Sst Sstr2 St6galnac5 Stxbp5 Stxbp5l Svop Syn2 Synj1 Syt16 Syt17 Tafa1
Tafa2 Thra Tia1 Tmeff2 Tmem178b Tmem179 Tmem8b Tmx4 Tnik Tnr Trhr Trpc5 Ttc3 Ube3a Ubqln2 Unc5d Usp14 Usp27x Usp31 Usp46 Vcf2 Vmn2r29 Vps41 Vstm2a Vstm2b
Vwc2l Wdr37 Xkr4 Ywhaz Zkscan16 Zscan18

Set: amygdala
